Disease: Bartter syndrome type 5
Species: Homo sapiens
Database: Orphanet rare diseases and associated genes
Description: A form of antenatal Bartter syndrome characterized by early maternal polyhydramnios, excessive renal salt loss with secondary metabolic alkalosis in the neonatal period that completely disappears within the first months of life.
Identifier: ORPHA:570371
Parent terms: is a Bartter syndrome

Associated genes (1):
- MAGED2 (MAGE family member D2): disease-causing germline mutation(s), PMID:27120771
